Organism: Homo sapiens
Source: Enrichr library Rummagene transcription factors
Set type: gene sets mined from supplementary tables of open-access papers
Resource: https://rummagene.com/

Genes (101):
USP6 HSDL2 RIPOR2 SLC25A44 PPP1R3B ZNF319 ACTN1 PADI2 VPS8 STXBP3 TGFA PTPRJ CSF3R SRPK1 FNIP1 ACSL1 STAT5B HAPSTR1 USP32 BASP1 PHF21A LBR ECE1 TNFRSF10C IFNAR1
MAEA LIMK2 TLR1 FCGR2A TMEM43 SORL1 GPR27 SBNO2 MTMR3 RAPGEFL1 AQP9 GNG10 NIBAN1 GCA PACSIN2 SLC25A37 CASC3 CSF2RB IL1R1 PIK3CD SH3GLB1 MANSC1 NUP98 PHF20L1 RNF149
RALGAPA2 JAK3 SNX18 PPP4R2 PTPRC LMTK1 STAT3 MBOAT2 PLXNC1 CANT1 TNFRSF10B CNN2 MYH9 UBXN2B THOC5 MSL1 CAB39 TNFRSF10A LRP10 PCNX1 PRKAR1A PJA2 IL17RA STEAP4 NRDC
DGAT2 SVIL NUMB CREB5 APBB1IP EGLN1 C1RL ACOX1 IRAG1 TLR8 XPO6 ALPK1 GMIP TNFRSF10D CFLAR ATF6 MGAM ITGAX CARS1 RASSF3 SAMTOR GLT1D1 LRRC4 UBAP1 LIN7A
TECPR2

Gene set: PMC4580625-pone.0138726.s006.xlsx-Immune Molecular modules-STAT5B Mod STAT5B
Study: PMC4580625
